GO term: C-type glycerophospholipase activity
Species: Pseudomonas aeruginosa PAO1
Database: Gene Ontology annotations
Description: A glycerophospholipase activity that cleaves the first phosphodiester bond between the phosphate and glycerol, producing a mono- or a diacylglycerol, depending on whether the substrate is a lysoglycerophospholipid or a glycerophospholipid.
Identifier: GO:0004629
Synonyms: C-type phospholipase activity; phospholipase C activity
Parent terms: is a glycerophospholipase activity; is a phosphoric diester hydrolase activity
Child terms with annotated genes: phosphatidylcholine phospholipase C activity (2)
Aspect: molecular function
Evidence codes: IDA direct assay; IEA electronic annotation

Genes annotated directly (3):
- plcH (hemolytic phospholipase C): enables, IEA
- plcB (phospholipase C): enables, IDA PMID:15306013; IEA
- plcN (non-hemolytic phospholipase C): enables, IEA
